microRNA set: ENAM
Species: Homo sapiens
Database: miEAA, miRTarBase mature

microRNAs (5):
hsa-miR-1295b-3p, hsa-miR-15a-3p, hsa-miR-4717-5p, hsa-miR-488-5p, hsa-miR-5704
